# H3-H4 histone complex chaperone activity

Organism: Canis lupus familiaris
Source: Gene Ontology annotations
Aspect: molecular function
Evidence codes: IBA biological aspect of ancestor

A histone chaperone that carries a H3-H4 histone complex.

Genes annotated directly (1):
- CHAF1A (chromatin assembly factor 1 subunit A): enables, IBA

Further genes annotated to more specific terms (1):
- DAXX (death domain associated protein)

Identifier: GO:0000510
Synonyms: H3-H4 histone carrier activity
Parent terms: is a histone chaperone activity
Child terms with annotated genes: ATP-dependent H3-H4 histone complex chaperone activity (1)
